Exc L6 THEMIS SLN, allen brain
Homo sapiens, Human Reference Atlas ASCT+B tables

Located in: Primary motor cortex
Organ: allen brain
References: Bakken, Trygve E et al. 2021. “Comparative Cellular Analysis of Motor Cortex in Human, Marmoset and Mouse.” Nature 598 (7879): 111–19. https://doi.org/10.1038/s41586-021-03465-8.; https://doi.org/10.1038/s41586-021-03465-8

Gene markers (3):
FAM163A, LOC105371832, LOC105374524
